# CTCF GM12878 HG19 (part 1 of 2)

Organism: Homo sapiens
Source: ChEA3, ENCODE ChIP-seq library
Content: genes bound by the factor in one ENCODE ChIP-seq experiment

Putative targets (3877):
RAPGEF3, INTS6L, KIZ, FBXO9, FDPS, MELTF-AS1, CIAO3, GNG5, PSIP1, GRWD1, GRSF1, RAD51AP2, TAF1B, PRORSD1P, PMPCB, GFI1, ZNRF2, RNF214, UBE2H, UIMC1, GALNT16, MRPS18A, METTL3, GOLIM4, TIMCC,
CMPK1, NMU, SRF, F11R, RCN2, GHDC, IFT70B, CSDE1, SCNM1, LRRC27, MIR3615, TPD52L1, SCG2, ZNF37BP, EIF3E, DCTN6, CALHM2, TRMT10C, SERPINB9P1, MSRB2, HNRNPH1, YEATS4, KLHDC8B, TPTE2P1, NFKBIB,
AP1B1, LMAN1, SSRP1, RAB14, ABR, DNAJC30, CCDC83, PRPF18, PELI1, PDK2, OSBP2, CCT6B, BECN1, F5, PWWP2A, CIB1, ARHGAP42, ZNF770, GRIN2C, DNAH7, KIF15, RFC2, COX15, TRIM59, ABHD12,
LLPH, CTU1, RAB5B, ITSN2, LARP1B, ANKRD63, CGB1, SNX13, C2CD4B, ISCA2, ZNF268, EP400P1, CDKL2, ZDHHC24, PRDX5, HAUS7, POLR3E, CRBN, ANKRD20A11P, NDUFA6, CRLF3, SMYD4, FHIP2A, PPIL6, TNFAIP1,
TMEM51, CCND1, RAB11FIP2, HEXA, MIR138-1, H2BC8, H1-2, PLCG2, CCDC43, RASGRP1, EAF1, GRIK4, TNFRSF11A, LINC00526, TARS3, KIAA1191, WNT11, LRRC8A, KLF12, PRXL2B, DUT, SRXN1, LYSMD1, TRAPPC2L, CCNB2,
SVIP, EIF4B, CIITA, ST13, MIR3150B, GSTM4, PCDHB8, TTC39B, SLC25A38, H2BC4, PCDHA7, SNORD100, NAPB, KCNN2, HERC5, BOLA1, ARL8B, MRPL39, SPTLC1, ALG5, HOXA10, MRS2, KIF20B, ZNF141, REST,
MATN4, PPME1, VAT1, TBX21, DNAJC22, PRSS41, PTPRK, TXN2, PCNA, P4HTM, HIF1AN, SEC11C, SIRT1, AMFR, SPRYD7, TMED9, CXCR5, MANBA, RNF2, NAA20, PPWD1, DECR1, DPY19L1, SF3A3, MICALL1,
SMTNL2, AMDHD1, NCOA3, KIAA0040, PIGH, SLC2A11, ZSCAN22, NCAPG2, RNF43, ZNF25, ZNF555, PAK2, CCDC149, TRIB3, MORN4, LZTR1, STARD10, SMG5, COXFA4L2, MYL6, NLE1, FKBP3, DNMT3B, IVNS1ABP, TOX4,
CAPN5, PCDHB13, NIF3L1, USP42, PANK2, IER3IP1, POMC, TRIP4, RNF141, SNAR-H, CNOT7, COMMD9, TTYH1, CRYBB2P1, TMCO1, ZNF197, CABP1, MRPL23, ZKSCAN5, CRYZ, CEP68, MAGEB2, EPDR1, LYAR, LZTS2,
SRRT, CAV1, ZNF75D, ZNHIT6, TUBE1, CR2, OXSM, MRPL58, COX19, MTFR2, XPR1, PTPN13, POLR3F, ESF1, EPN1, MRPL2, WDR55, IFT172, PDXP, FIS1, EAF2, NEK2, MAEA, PRPSAP2, GAMT,
ACTL6A, MCAT, DCAF17, PYROXD1, MGAT4B, SMARCD1, NMUR1, BTC, OAZ1, MBNL1-AS1, NIPAL2, EGLN3, CLASP2, ZFYVE1, DLGAP5, SLC48A1, MFSD11, HPDL, TGOLN2, GYS1, NIPA1, MCPH1, POLR2J, NKTR, NCSTN,
CCR6, PTPN9, TPGS2, THAP8, IFIT1, MTMR8, KLC2, RPL9, NOMO3, CNOT10, RPL11, NCOR1, PRSS50, SBNO2, COQ5, REPS1, RAD50, RAP2B, PTS, MECR, SLC14A2, SNRPA1, VAMP1, WDR43, TFCP2,
FLNA, TSTD1, SAP18, SLC11A2, DDX52, MUS81, FUT4, UBQLN4, DBF4B, NUDT15, SELENOK, PPCDC, LIN54, SMPD4, ULBP1, TSPAN6, CROT, EFL1, EIF3D, MPDU1, PRIM1, NPHP1, IMPDH2, EXOC2, SUMF2,
DDX27, NOB1, HECTD3, MAPK8IP1, ARSK, ACTL8, LCAT, HPS6, CASC2, MIR4697, C1S, CECR3, TMEM106C, MLST8, IRF8, GCH1, CHD9, PDLIM2, RSBN1, TMEM242, PIERCE2, CREBBP, SLC5A10, CASP8AP2, SLC25A15,
MICOS10, PDCD10, FSCN1, PIAS2, MACC1, EMP2, HOOK2, EXOSC9, DUSP4, WSB1, KCTD17, PISD, HERC1, TESK2, DNAJC25-GNG10, METTL2A, ARFIP2, MRPL53, TMEM11, ZBTB37, MRPS34, RNASEH1-DT, SPATS2, GTF2H2C, BARX2,
MMAA, GMEB1, GGT7, KLHDC1, PTPN18, IRAK1, UTP23, HEMK1, COPE, NOL7, LRIG3, CHD2, GTF2B, PINK1, THUMPD3, STK4, EFHD1, HACD4, RFK, ELAC1, PNPLA4, RSPH14, UFL1, ZCCHC4, ADAM19,
SC5D, ZFYVE27, JAK2, BCKDHA, CCDC28A, AGO1, AFMID, MARCHF5, SNHG3, ANKRD40, SGCE, TIAM1, CCDC25, HECW2, CDK13, ESR1, SEC11A, ZNF184, CACNB3, ATRN, TMEM91, MRPL49, GTF2F1, TMEM42, DNAI1,
SH3KBP1, FRMD4B, MOXD1, SNX5, FIGNL1, IL17RB, LXN, MRPL34, RHOC, CD38, GATA6, MOK, EP400, ZNF281, DRC8, NDST3, BRF1, TXNDC17, MYO1D, GNPDA2, PPP2R1A, FAM111A, NDUFB10, PUF60, SLC36A1,
NSUN6, NTAQ1, AGPS, TRIM52, PEX1, CCT8, TUBA1C, ZWINT, AFF1, GDPD1, BBS4, DDHD2, RHOT1, IPO7, RAD1, FKTN, PIGO, GLB1, SLC25A6, NR3C1, GCC2, CENPU, PFAS, RIC8B, CDK17,
RIT1, STAG2, DUSP12, EI24, ATP5MC1, ZNF433, ZNF765, CAMKMT, NTHL1, ZBTB40, CLCN7, RINT1, EEF1A2, PCDH15, PPM1F, EIF2D, CSTF1, PCDHGB7, RPL29, DDX47, ATP6V1D, ARL6IP1, FGD6, CCSER1, NEK11,
RBBP6, SNHG15, MIR636, CTPS2, MRPS15, ZMAT5, PALD1, PRKAG1, PEX14, OXTR, ERGIC3, TMX2-CTNND1, SLC38A2, CDKN2A, MLKL, FADS1, MNMIP1, ROM1, CEP85, SEC23B, KIAA0232, USP53, ZNF830, NARS1, CACNG7,
WNK1, MBTPS2, MLXIP, ELL, SCN3A, TMPO, TUBGCP6, MBTPS1, PACRGL, DPP9, ETF1, ABHD3, IDO1, PTPN4, MIR3175, ANGPTL6, HGF, DNASE2, STARD4, MIR449C, POU2F1, NUCB1, SERPINB9, ZNF502, SP3,
SHMT1, ZNF416, SOD1, COMTD1, MIR484, TLCD1, ATG16L1, MIR330, SIRAL1, VPS33B, PRELID1, RAD51D, WRAP73, RNF39, OGFRL1, RAB1A, FCHO2, ITGA10, CDKAL1, REEP4, GALNT4, UBE3D, SCYL3, ZSCAN25, MIR22HG,
EDAR, PPP5C, IL15RA, MIR301B, LILRB1, RAPGEF6, ITPR1, EIF4E1B, ZNHIT1, MRPL18, RABGGTA, SYN3, AFG1L, ARVCF, GBA1LP, SHCBP1, PWP1, MAP1LC3B, CCDC7, MLNR, ZC3HC1, SELPLG, PAFAH2, NCAPH2, ARSG,
WDR18, ACAD8, ZNF136, MED29, PXDC1, TMEM135, RCBTB1, TBCA, INPP5B, MRPL3, FAM47E, PTPRM, TSPYL2, NMT2, RPL28, EEF1A1, SMC1A, ANKS6, SPART-AS1, ZNF212, GTF2IRD2, LRCH3, FCSK, TRAF7, FRG1,
TMX4, NSUN5P1, TIFA, HM13, WDHD1, TLL2, RADIL, ABCE1, MTAP, SGSM3, UBXN2B, CCDC93, PCIF1, ASNS, TXNRD2, ABCA11P, NCOA7, ABLIM2, PTCD1, PHTF2, BCL2L13, TMEM219, NECAP1, ELMO1, N4BP3,
CGRRF1, PSAP, CSTF3, KIF5B, CT45A6, TOP1, PFDN2, N4BP2L1, KRIT1, WDR5B, OSTC, FAM66A, VPS41, HLA-H, CXCR1, CCDC57, SLC20A1, DDOST, PRDM4, ATP6V0E2, KCTD10, RWDD3, SLC35A3, EWSR1, AANAT,
SNX3, RAB39A, MIR3939, USP12, RPL3, PGAP3, RBM47, ZNF385A, TIMP2, HTR7P1, DYNLT3, CHCHD7, PCDHGA7, HMOX1, MTMR9, BCAT2, DRC2, ORC3, PUS7L, NUBP1, INKA2, ZNF800, RNF7, MRPL32, CDKN3,
ZDHHC5, MAP3K20, TNFRSF14, VAC14, BRF2, IL10RA, CMPK2, ANKRD6, DNAJC11, BROX, ANKRD13C, NRN1, CD79B, UBA6, INCENP, SLC38A6, GTF2E2, ZBTB25, ZNF607, PSMB7, REL-DT, PPIH, LTO1, FAM171A2, ARPP19,
TTC7B, SLC25A4, SPATA4, ACADSB, MON2, PXK, IL6R, BACE2, COCH, SNHG10, PSMD3, SLC4A2, PPP2CA, ABI1, PDS5B, CHMP5, DRG1, PSMC1, GOLM2, ZNF691, CDC42BPG, USP20, PLEKHM3, MOCS3, DIDO1,
CCN1, PRR14, KDM7A, HYKK, CREB1, PEX12, PIGU, CCNYL1, VAPB, IBA57, SGO1, TATDN3, MORF4L2, LINC00240, CCDC107, MYO6, CREG2, EPN2, NCKIPSD, EID2B, ABHD5, RRS1, MOB3A, STOML2, DYNLL1,
SAFB2, BTBD18, INTS6, HPS1, LMBR1L, HACL2, ZNF843, CC2D1A, GPR156, MED17, HTR7, CBR4, ZNF586, SUCLG2, FAM47E-STBD1, TTC39A, PHLDA1, HCG25, DMTF1, BAHD1, LINC00222, HELQ, ULK3, FRA10AC1, RNF146,
PHKB, KIF18B, GRM1, GHITM, ADAM17, MRPL50, EARS2, PABPC4, WDTC1, H2AC13, ATOX1, MIR4515, ZBED8L, CDC26, MCL1, ZC3H7B, MAN1A1, SV2B, MINDY2, MZB1, CPSF1, IFIH1, DENND4B, SOX9, PRPF8,
IFNL3, NFYC, SNRPF, NDUFB7, BDH2, USPL1, WDR70, TMBIM4, ALPL, SRM, RMI1, BLOC1S6, RO60, SNPH, RHOBTB3, PEX26, MAN2C1, ZBTB34, RBM10, TMEM169, ZNF624, MRPS11, HEBP2, TCTA, MMACHC,
SNAI1, GSTA4, CLCN6, SMG9, LOH12CR2, KAZALD1, IFT81, WASHC5, ST6GALNAC2, CALU, KITLG, MMADHC, NDUFA5, FAM86DP, ZC3H13, KIAA1143, CSAD, UBQLN1, CTPS1, SNORD60, ERICH6, SMCP, ZNF451, TOP3A, DCTD,
PPP4R1, RMDN1, YWHAH, LMO1, CAPN1, PARP1, CEBPA, TSG101, GDF15, TLR10, ESYT2, TOPORS, VPS36, EIPR1, CALM1, TBC1D22A, NSL1, ZFAND4, NFU1, NSUN5P2, LRRC14, OMA1, SNU13, TUBGCP5, PTP4A2,
WAC, INO80B, TBC1D25, NSMCE3, PDXK, B3GALT4, MLLT11, TPP2, TMEM170A, KBTBD2, RPN1, FBXO4, MTG1, POLE, CCDC88A, NPPC, CERCAM, FRMD8, TOM1L1, SLC13A2, GPALPP1, BBS2, COG3, KDELR1, ZC3H7A,
TMEM154, MAP4K5, RPIA, VDAC2, FGFBP2, LRRC59, KIF2A, TMED7-TICAM2, HNRNPAB, USP4, KLHL27, HSD17B6, PLEKHA8P1, CATSPERD, H1-3, PDE4A, ZBBX, FBXO43, FRMD6-AS1, SFXN4, USP45, NIPA2, ZNF790, MSL1, SPRYD3,
IGBP1, MIR1539, GRK2, SLC25A22, NOL9, PFKFB2, TRIP13, FAM161B, ATP5MF, CCDC138, IWS1, VPS18, ITGAM, STXBP3, CEMIP2, RPS25, CNIH1, GATB, SCARA5, MAT2A, MIR4434, PRR16, CDC37L1, LRRC56, RAB3IP,
RFXAP, IER2, PRPF40B, RBM3, AAGAB, MARS1, ATXN7L1, ACER2, GNAS-AS1, MKNK2, STX16-NPEPL1, FAF2, NDUFAF3, PLPP3, SNRPE, PCDHB5, RHBDD1, TBC1D10B, UCHL5, FANCL, RSPH3, TMEM41B, OTUD7B, SUSD4, XYLB,
VPS25, PAAF1, GRAMD1C, ERLIN2, SSBP4, XXYLT1, IFI27L2, NBN, MIR130A, COQ3, MIR100HG, MZT2B, ICE2, GTF2IRD2B, BEND3, CCM2, CCAR2, GRIN3B, CHAC2, LRRC25, STX18, MREG, CEP104, RPL10L, CT45A5,
ETAA1, FXR2, TMCO6, LAMC3, METAP1, GATC, STX6, PPP1CB, ADGRF3, VPS33A, H4C12, QRICH1, ZNF432, PARP3, GAL3ST4, MTREX, ZC3H6, ME2, ADAM28, LRRC42, PDP2, LIN7B, MIR4426, TRNT1, CASP10,
GOLM1, EXOSC6, MESTIT1, SEC24D, MIR3196, NDUFS1, ISM1, TUBA1A, MRPL21, SCO1, SNRNP40, SPTY2D1, TUFM, EXOG, RP2, KCNJ6, PTGS2, MTHFD1L, DAPK1, CALB2, SEC62, ADSS2, EPM2A, SLC35B1, GPAM,
UNC79, PREX2, VPS28, NUP205, ALS2CL, IDH3B, QRFP, OCIAD2, ASAH1, GTF2H2C_2, TMEM179B, HNRNPK, MRPL55, RPL36A-HNRNPH2, ADSL, DNAJC5, CENPE, TRAPPC5, INTS1, PES1, KHDC1, LRIG2, APOL1, ZRSR2, ANTXR1,
SNX10, POU2AF1, GNAS, FAM50B, ARF5, WWP1, RCE1, ZNF354B, NSMCE1, GPX4, ATP5F1C, EXOC5, FAM66D, PPT1, TLR2, NAF1, HOXB5, ZNF485, ITLN2, PTBP3, IRF5, DNAH10, TCHP, TSC22D3, RNF114,
ZNF271P, PCGF5, TPRG1L, ATP5PB, DDX19B, RAB3GAP2, ITCH, ZCCHC8, COX8C, SCARNA2, RRP8, NSG2, CEP120, THAP3, EXD1, PAF1, ESCO1, BBS10, LY75, MAML2, REXO2, ZC4H2, THUMPD1, UBA6-DT, SOS1,
FITM2, TOMM34, MTRR, NXF1, VCPKMT, LCN10, CCDC50, LAMP1, ANKRD52, ACAP1, KIF24, LSP1, UBE2L6, TLE3, CKAP2, SGPL1, NPY1R, TBC1D2, RC3H2, SNAPC5, SDHC, OR2L13, WDR77, ACTB, SMAD7,
SPATA2L, LPIN1, UBFD1, SERTAD2, PGBD2, ZNF581, TRAPPC6A, FAM225A, EDEM2, ACTR3C, ERCC6, FBXL9P, PCGF6, MIF4GD, RBPJL, METTL15, APBA3, ZNF280C, LYPLA1, TPD52, ARL13B, CDC42SE1, TRIM37, IL6ST, SPDL1,
LBH, FCF1, EDC4, UBL3, POMT1, MIS18BP1, HEATR1, MEST, RAB2A, BBS5, MARCHF7, DGAT1, PPP1R7, COX16, CDC37, ZBTB4, NR1D2, BOLA3, TTLL4, VPS13A, TSHZ1, TIMM9, TMX2, TAF5, RPP40,
PPP2CB, BUD31, FXR1, CFDP1, CRYBG1, SH3BGRL, RPL5, TRIAP1, MFGE8, MTHFSD, FMNL2, ZCWPW1, HEATR5A, CCT6A, SNX9, BTBD1, LPXN, C1R, MOB2, CENPS, PPP1R37, ABLIM3, FNDC3A, AFG2A, SIRT6,
PRRT1, ST3GAL2, INO80D, DENND6B, ZSCAN30, DIP2B, ANGEL1, ZNF638, ZNF772, ACP6, ZNF585A, TAFA2, KTI12, SAMD10, E2F7, ADHFE1, HSPH1, NAA40, OXCT1, GTF2H5, SARAF, MEPCE, CDKN2D, MRTO4, CRY1,
TBPL1, RNASEH2B, DGCR2, HAGH, TM2D3, MIMS1, PPP1R12A, ZNF615, SRD5A3, SLC66A1, OVCA2, MIR1281, PRR23B, OSTM1, API5, CEP57L1, RALGAPA1, RPL37, CAB39L, PET117, AGL, ZFYVE9, METAP2, CCT7, DNAJC12,
CD55, DAP, CLUL1, OAF, TMEM116, POLM, SEPTIN2, SYCE3, GLG1, NECAB3, UROS, ARB2A, ADPRH, C1D, RPS20, ARHGDIA, TRPC4AP, EGR4, ZNF671, SNORD48, HMGN3, PON3, NCKAP1L, BUD13, SLC7A6OS,
B4GALT3, SP4, NTRK2, PARP14, OAS3, RHOT2, DEFB123, CSRNP2, LATS2, KCNJ11, IQGAP2, LIMA1, DNAL1, HS3ST1, B4GALT7, SYT11, CENPBD1P, ARHGAP24, KLF8, POLR2H, RPL24, FKBP11, RBPJ, TUT7, FLNB,
EMID1, SNORA24, NOP10, WWC3, RPS16, TMED1, FUCA1, PPP1R8, WASHC2EP, NUS1, GMDS, CBS, IL12A, PDSS2, EXTL3, SLC30A5, CSK, FAM133B, SLC35G2, GOLPH3, SSBP1, RASSF6, NUP107, PIGW, AP3B1,
NAA38, ARAP2, RAB29, TMEM140, NSMCE2, ZNF384, MIR155HG, ZNF256, PTTG1, SPSB2, TXNRD1, EIF4A3, SELENOI, IL11RA, PCBD2, TNR, EIF2B1, MOCS2, ANLN, PLRG1, ZSWIM3, FAM66E, CDC73, ZYX, RSBN1L,
NXPH3, MLEC, RGS16, TRPC2, HSD3B7, ZBTB24, SUV39H1, ZNF219, HDAC2, ATAD1, SLC35B2, ZC3H12A, MIR4521, CAMK4, TOR1AIP2, CILK1, SRRM2, UTP6, BCKDK, PTGER1, SCAF8, AEBP2, TIGD7, RPL39L, SNHG11,
ADD2, FA2H, USP25, ATP5PO, RPS27, FANCA, SRBD1, ADAP1, YKT6, NAP1L1, HYCC2, TOMM70, RPS6KB2, RNF144A, FANCG, COQ10B, WNT10A, KIF27, MELTF, ZNF337, UBE2C, ODAD3, EIF1B, CENPA, SPRYD4,
APOBEC3C, RING1, GTSE1, EEF1AKMT2, RANBP9, RUBCN, COG2, PTRH2, U2SURP, THOC2, RPL22L1, ZBED11, TENT5C, TIMM50, SFPQ, ARCN1, LYRM2, LSM1, ZFX, ITM2C, BLTP3A, LIN7C, SMG8, ZNF697, FOXRED1,
GADD45B, GMFB, MAP7, GALNT18, TRAM1, SNHG7, WIF1, DACT1, F2R, MAPK14, ACTA2, ZNF33A, ZNF776, SDHAP3, SKA3, BCAS4, TMC5, TYSND1, TPR, MIEN1, DYM, PCF11, PEMT, PGAM1, GPBP1L1,
MLF2, MAPK8IP3, H1-1, SUPT5H, GDE1, SAT1, MCCC1, APBB3, CYP7B1, ULK2, CD2AP, NRG2, TSC2, DHDDS, DNAJC7, CHTOP, PDCD7, NIT2, TLR6, ZNF519, SPIN3, TTC33, PPIP5K1, THAP6, XPOT,
SMAGP, IRAK4, SERPINI1, GALNT11, DCAF5, USP8, MAU2, STK16, GMPPA, BRIP1, ARG2, CSTF2T, TDRD7, RNU12, OXR1, ABCA2, NIPSNAP2, ERRFI1, ZNF554, STK17B, H4C4, BLM, SLC2A5, PCID2, SRSF3,
SNRPB2, TRAPPC11, CEBPB, ALX4, PRPF4, ZNF18, ZCCHC9, MMUT, PTPN6, ATG4A, ANKRD44, RNF149, SNAR-B2, ARMC7, MIEF1, LRRC8C, SCML1, NOL11, RELCH, MIR197, MACO1, MRTFB, ARF6, KAT2B, NELFA,
COL8A2, SLC25A11, MAPKBP1, SAAL1, ZKSCAN8, ZMIZ1, SLCO4C1, APP, RPL36, PPM1G, MAP3K13, PEG10, RPS15A, PRR7, PPARGC1B, POLR1H, SKA1, TIPIN, EEA1, FOXN2, SPPL3, UBALD1, SLC29A3, RSRC1, VCF1,
CCDC134, OCRL, NDUFA7, ZDHHC9, IPMK, MMP10, PDZD9, CTR9, ZNF696, EPS8, REEP5, RAP1GAP2, MASTL, H4C11, CLYBL, ZNF548, DBNDD1, ATR, RMDN3, SMCHD1, ASB8, TSEN2, UTP25, TTPAL, SGPP1,
EFNA5, DHX34, STAP1, NLN, ANXA2P2, MRPL20, SYS1, PIGL, PGBD4, TFAM, NAE1, MS4A15, UBR2, AURKAIP1, PALM3, TRA2B, AKAP5, R3HCC1, LONP2, ARL2-SNX15, NCOA5, ANKRD20A4P, TRAF4, SMYD3, DYNC2I2,
H2AC20, YTHDC1, NSMCE4A, PLA2G15, RPL7, MYB, HOMER1, GABPB2, CCDC6, SECISBP2L, NHEJ1, RPL7L1, SOCS5, ANXA7, ZPR1, NXN, TMC7, BIRC3, SNORD12, TMEM101, ALG12, COPS5, STEAP1B, ARF4, BRMS1,
OGG1, H4C9, PODNL1, CDCA8, SPR, NAA25, DEPDC5, CD300A, CCDC144A, SRRM3, KMT5A, EXOSC5, TEN1, DNAJC19, NOD1, TTC4, MIR3188, AGBL3, TENT4A, ERMP1, FCHSD2, RPL26L1, CASP3, NEURL2, PICK1,
PKD2L2, TRAF1, MRM3, SEC22A, MAGOHB, ALKBH3, MED12L, CEP55, SEPTIN11, CHN1, SLC12A5, FPGT-TNNI3K, SHQ1, TMEM145, CPEB3, SLC7A11, RPL23A, PITRM1, ETFA, MAPT, VIRMA, ATOSA, EIF4EBP3, CDCA5, NSMF,
MDP1, CDCA3, NEIL3, FAM131C, MED23, RSPH4A, HYAL3, TICAM2, CYRIB, HAAO, ZNF441, RGS6, P2RY1, SLC17A5, CYP4V2, FAM110A, IGF1, KIF5A, XTBD1, BRD9, WNT5A, COX11, LRR1, HSF2BP, TDRKH,
IFRD2, IGDCC4, PLEKHO1, NUDT4B, CCDC180, FOXM1, TWSG1, OTUD3, TANGO6, CDCA7, NKIRAS1, KATNA1, RNFT2, DBI, DHFR, TRMT2A, PEBP1, TBX6, OSGEPL1, EOMES, PSMC5, ORC6, AP1M1, CENPV, CDC42EP4,
NBPF10, ZNF668, NAT10, IL15, NCBP2, PLIN3, CASP8, PSMD1, APBB1, ITPRIPL1, CCDC163, DNAAF1, MIR718, COQ4, POLR2K, PRICKLE2, ACBD5, ANO3, PCCB, IFI35, TMEM52, POLR2J4, ESPL1, EHD1, SEPSECS,
MAP2K4, SURF6, IZUMO4, TSPYL4, EMC1, RIDA, ANAPC1, AMIGO3, BTBD8, SLC44A3, FOXO1, MTCH2, ZBTB33, KCNV1, STYXL1, NUFIP1, ZNF354A, KCTD18, ARHGAP22, AP1G1, GOPC, SH3GL1, CCR1, CC2D1B, CENPS-CORT,
XPC, CCR10, MIR22, POLR2J3, ENPP4, EP300, BTBD10, DAGLA, SPEF1, SGTA, TXLNB, CIAO2A, SLC25A36, PRKAB2, ANXA11, UQCRC1, GORAB, ZNF746, RNU11, MIR658, MRPS6, ZNF593, NTAN1, RBM45, M6PR,
HSPA5, ZNF260, FAM162A, HSPB1, TGDS, PALB2, TRIM47, RNF6, SAE1, CXCR4, P2RY2, COMMD6, CDK2AP2, RBM28, ZDHHC4, NBEAL2, ARL1, BLOC1S5-TXNDC5, GALNT12, CES3, MAPK1IP1L, TADA1, POLR2J2, SCPEP1, VMP1,
MAP2K5, TMEM131L, NUCLEOLIN, ITPK1, NUDT4, POP4, SLC16A14, PIN1, HAUS8, RASL11B, STAG3L4, SDF4, TMEM147, HDAC6, ABCD4, DHX15, DEF8, LANCL1, TPH2, CWC22, TMEM223, MYO18A, ZSCAN12, HCK, ZNF321P,
NEK9, ZC3H12D, AP2B1, SNORA17A, ARL5B, MTMR12, PFDN4, VAPA, SETD1A, PPP1R15A, CAPZA2, CLTB, GSTCD, GMPS, INPP5E, PIGC, ARL6IP6, SETBP1, PCNX1, DDX18, TPST1, ZNF367, CLK1, INPP5F, MRPS2,
DENND3, IL1R2, SNORD1C, MIOS, IRAK2, SYP, PDRG1, RPS10-NUDT3, POT1, ADPRS, LRRC4C, JAGN1, ZNF561, CCZ1, CREB3, DSTN, MNDA, YARS2, ZSCAN23, SRSF9, MDC1, SLC2A8, GPR176, LBX2, RAB24
